Organism: Homo sapiens
Source: PANTHER Pathway, Enrichment Map gene sets

Genes (4):
MCEE, MMUT, PCCA, PCCB

Pathway: Methylmalonyl pathway
Identifier: P02755
